Regulon: HAT1 binding targets
Species: Arabidopsis thaliana
Database: Plant Cistrome DAP-seq (O'Malley et al. 2016)
Family: Homeobox
Product: Homeobox-leucine zipper protein 4 (HB-4) / HD-ZIP protein
GEO sample: GSM1925368
Assay: DAP-seq on native, methylated leaf genomic DNA
Peaks: 251
Target rule: peak summit from 1,000 bp upstream to 200 bp downstream of the gene start

Genes with a peak near their start (60):
AXS1, AT3G14520, PGR7, AT3G14490, AT1G27540, RPT2, AT5G61290, AAP7, AT3G62570, AT1G63850, UGT84B2, AT4G01730, AT1G21770, AT1G72420, AT2G25310, AT5G02230, AT1G76050, AT2G08986, AT3G28440, AT4G10210, P5CS1, AT1G22230, AT1G64870, AT1G56700, AT5G06520,
GH9B17, AT5G10340, AT5G22315, AT4G18823, AT1G50750, AT3G41761, MSR1, AGP24, AT3G26720, AT3G41979, EC1.4, AT3G49460, WRKY65, TBL33, AT1G04445, AT2G45290, NADK1, PCR1, AT5G51910, AT2G07290, ZAC, AT1G19230, AT3G08840, AT4G33740, KAPP,
AT4G09690, AtS40-3, LON4, AT2G05970, AT5G19270, AT1G57980, MYB42, AT3G44091, AT2G01023, LAF1
